Organism: Aspergillus nidulans FGSC A4
Source: Gene Ontology annotations
Aspect: cellular component
Evidence codes: IBA biological aspect of ancestor

Genes annotated directly (1):
- ANIA_07609: part of, IBA

GO term: mitochondrial DNA-directed RNA polymerase complex
A DNA-directed RNA polymerase complex located in the mitochondrion. Mitochondrial RNA polymerase is composed of two subunits, a catalytic core, which resembles the enzymes from bacteriophage T7 and T3, and a specificity factor required for promoter recognition, which is similar to members of the eubacterial sigma factor family. In S. cerevisiae, these are encoded by the nuclear genes RPO41 and MTF1 and the specificity factor, required for promoter recognition and initiation, is not present in the elongating form.
Identifier: GO:0034245
Synonyms: mitochondrial RNA polymerase holoenzyme complex
Parent terms: is a DNA-directed RNA polymerase complex; is a mitochondrial protein-containing complex
